Organism: Rattus norvegicus
Source: Gene Ontology annotations
Aspect: biological process
Evidence codes: IBA biological aspect of ancestor; IDA direct assay; IEA electronic annotation; IMP mutant phenotype; ISO sequence orthology; ISS sequence or structural similarity

Genes annotated directly (6):
- Fbp1 (fructose-bisphosphatase 1): involved in, ISS; IEA; ISO
- Git1 (GIT ArfGAP 1): involved in, ISS; ISO
- Myog (myogenin): involved in, IDA PMID:10225962
- Nupr1 (nuclear protein 1, transcriptional regulator): involved in, ISS; IEA
- Ppargc1a (PPARG coactivator 1 alpha): involved in, IMP PMID:22343369
- Tigar (TP53 induced glycolysis regulatory phosphatase): acts upstream of or within, ISO | involved in, IBA

Genes annotated directly: acts upstream of or within, ISO (4):
Ddit4, Ier3, Mtch2, Stat3

Genes annotated directly: involved in, IEA; ISO (6):
- Actn3 (actinin alpha 3)
- Cbfa2t3 (CBFA2/RUNX1 partner transcriptional co-repressor 3)
- Flcn (folliculin)
- Ppara (peroxisome proliferator activated receptor alpha)
- Sirt6 (sirtuin 6)
- Trim63 (tripartite motif containing 63)

Genes annotated directly: involved in, ISO (6):
Hdac4, Mir1, Mir1a-1, Ncor1, Pfkfb1, Prkaca

Further genes annotated to more specific terms (2):
Ppp2ca Slc4a1

GO term: negative regulation of glycolytic process
Any process that stops, prevents, or reduces the frequency, rate or extent of glycolysis.
Identifier: GO:0045820
Synonyms: down regulation of glycolysis; down-regulation of glycolysis; downregulation of glycolysis
Parent terms: is a regulation of glycolytic process; is a negative regulation of purine nucleotide catabolic process; is a negative regulation of carbohydrate metabolic process; is a negative regulation of ATP metabolic process
Regulates: negatively regulates glycolytic process
Child terms with annotated genes: negative regulation of glycolytic process through fructose-6-phosphate (4)
